Organism: Homo sapiens
Source: MSigDB 2026.2.Hs, GO biological process

Members (16):
MIR10A PRKCB GRB10 PRKD2 ITGB3 MIR296 ARNT VTN IL1B MIR1224 MT3 VEGFB MIR10B HIF1A ITGA5 ROBO1

Gene set: GOBP_POSITIVE_REGULATION_OF_VASCULAR_ENDOTHELIAL_GROWTH_FACTOR_RECEPTOR_SIGNALING_PATHWAY
positive regulation of vascular endothelial growth factor receptor signaling pathway
Exact source: GO:0030949
